microRNA set: cerebellar cortex development (GO:0021695)
Species: Mus musculus
Database: miEAA, GO Annotations indirect mature

microRNAs (71):
mmu-miR-692, mmu-miR-129-2-3p, mmu-miR-297b-3p, mmu-miR-302b-3p, mmu-miR-467g, mmu-miR-467f, mmu-miR-532-3p, mmu-miR-466n-5p, mmu-miR-343, mmu-miR-139-3p, mmu-miR-466q, mmu-miR-708-5p, mmu-miR-466k, mmu-miR-466l-5p, mmu-miR-717, mmu-miR-302a-3p, mmu-miR-295-3p, mmu-miR-92a-3p, mmu-miR-466m-5p, mmu-miR-214-3p, mmu-miR-26a-5p, mmu-miR-669m-3p, mmu-miR-509-5p, mmu-miR-466l-3p, mmu-miR-291a-5p,
mmu-miR-294-3p, mmu-miR-1964-5p, mmu-miR-466n-3p, mmu-miR-7a-5p, mmu-miR-28a-5p, mmu-miR-466e-3p, mmu-miR-302d-3p, mmu-miR-466h-5p, mmu-miR-669c-3p, mmu-miR-3473c, mmu-miR-466i-5p, mmu-miR-210-3p, mmu-miR-291b-5p, mmu-miR-490-5p, mmu-miR-5127, mmu-miR-126a-5p, mmu-miR-3097-3p, mmu-miR-3085-3p, mmu-miR-466d-3p, mmu-miR-409-3p, mmu-miR-664-3p, mmu-miR-669m-5p, mmu-miR-105, mmu-miR-3110-5p, mmu-miR-3064-5p,
mmu-miR-149-5p, mmu-miR-466g, mmu-miR-129-1-3p, mmu-miR-674-5p, mmu-miR-466a-3p, mmu-miR-466j, mmu-miR-541-5p, mmu-miR-669d-5p, mmu-miR-5101, mmu-miR-137-3p, mmu-miR-466d-5p, mmu-miR-291a-3p, mmu-miR-1896, mmu-miR-466f-3p, mmu-miR-5114, mmu-miR-3473b, mmu-miR-9-5p, mmu-miR-5125, mmu-miR-3473d, mmu-miR-7b-5p, mmu-miR-150-5p
